microRNA set: regulation of endosome size (GO:0051036)
Species: Mus musculus
Database: miEAA, GO Annotations indirect mature

microRNAs (20):
- mmu-miR-129-5p
- mmu-miR-136-5p
- mmu-miR-149-5p
- mmu-miR-185-5p
- mmu-miR-24-3p
- mmu-miR-3064-5p
- mmu-miR-3085-3p
- mmu-miR-3087-3p
- mmu-miR-3112-5p
- mmu-miR-335-3p
- mmu-miR-3470b
- mmu-miR-3473a
- mmu-miR-376c-3p
- mmu-miR-466d-5p
- mmu-miR-466i-5p
- mmu-miR-466k
- mmu-miR-466l-5p
- mmu-miR-758-3p
- mmu-miR-7b-5p
- mmu-miR-882
